GO term: relaxation of skeletal muscle
Species: Bos taurus
Database: Gene Ontology annotations
Description: A process in which the extent of skeletal muscle tissue contraction is reduced. Muscle relaxation involves the removal of calcium from the cytoplasm to the sarcoplasmic reticulum lumen through the action of Ca2+ ATPases.
Identifier: GO:0090076
Parent terms: is a relaxation of muscle
Aspect: biological process
Evidence codes: IBA biological aspect of ancestor; IEA electronic annotation

Genes annotated directly (2):
- KBTBD13 (kelch repeat and BTB domain containing 13): involved in, IBA
- KCNJ2 (potassium inwardly rectifying channel subfamily J member 2): involved in, IEA
